Organism: Homo sapiens
Source: Harmonizome dataset PFOCR Pathway Figure Associations 2024
Set type: pathway
Association: protein-pathway associations extracted from figures in published literature
Measurement: association by literature curation

Genes (10):
ADAM10, APC, BCL9, CCND1, CTNNB1, LRP5, LRP6, MMP3, MMP7, TIAM1

Gene list: PMC2828280__F2
Canonical Wnt pathway (Pathway Figure Optical Character Recognition, )
Study: PMC2828280
Link: https://pfocr.wikipathways.org/figures/PMC2828280__F2.html
